WAY-332050
Homo sapiens, Probes & Drugs

Targets (5):
- ALDH1A1 (aldehyde dehydrogenase 1 family member A1): biochemical pActivity 4.45
- AMPC: biochemical pActivity 6.25
- KDM4E (lysine demethylase 4E): biochemical pActivity 4.6
- PTPN11 (protein tyrosine phosphatase non-receptor type 11): biochemical pActivity 5.5
- TGR: biochemical pActivity 4.65
